Organism: Homo sapiens
Source: MSigDB 2026.2.Hs, WikiPathways

Members (14):
ESR1 PPARGC1B ACADM ACLY SLC2A4 ESRRA PPARA HADHB APOB MTTP NOS3 SOD2 AKT2 STK11

Set: WP_FEMALE_STEROID_HORMONES_IN_CARDIOMYOCYTE_ENERGY_METABOLISM
Female steroid hormones in cardiomyocyte energy metabolism
Exact source: WP5318
